Potassium calcium-activated channels
Homo sapiens, HGNC gene groups

Calcium-activated potassium channels are divided into BK [KCNMA1] channels, IK [KCNN4] channels, and SK [KCNN1-3] channels based on their conductance (big, intermediate, and small conductance).

Identifier: HGNC group 255
Parent terms: subgroup of Voltage gated ion channels; subgroup of Potassium channels (KCN)

Members (6):
- KCNMA1 (potassium calcium-activated channel subfamily M alpha 1)
- KCNN1 (potassium calcium-activated channel subfamily N member 1)
- KCNN2 (potassium calcium-activated channel subfamily N member 2)
- KCNN3 (potassium calcium-activated channel subfamily N member 3)
- KCNN4 (potassium calcium-activated channel subfamily N member 4)
- KCNU1 (potassium calcium-activated channel subfamily U member 1)
